GLN3 (nitrogen-responsive transcriptional regulator GLN3)
Saccharomyces cerevisiae, TFLink, small-scale evidence

Targets (64):
- GZF3 (Gzf3p): full identification by RNA sequencing,tag visualisation by fluorescence [Yeastract]; PMID 26967983, 24170807, 28964698
- GCN4 (amino acid starvation-responsive transcription factor GCN4): array technology/partial DNA sequence identification by hybridization,chromatin immunoprecipitation array,tag visualisation by enzyme assay [Yeastract]; PMID 12399584, 15343339, 20385592, 24170807, 20233714
- GDH3 (glutamate dehydrogenase (NADP(+)) GDH3): array technology/partial DNA sequence identification by hybridization,full identification by RNA sequencing,northern blot,tag visualisation by enzyme assay [Yeastract]; PMID 20385592, 15948967, 10392447, 28964698, 24170807, 20233714
- DUR3 (Dur3p): array technology/partial DNA sequence identification by hybridization,chromatin immunoprecipitation array,full identification by RNA sequencing,northern blot,quantitative reverse transcription pcr [Yeastract]; PMID 8335627, 24185848, 30246534, 15343339, 28964698, 10392447 and 2 more
- ARO10 (phenylpyruvate decarboxylase ARO10): array technology/partial DNA sequence identification by hybridization,quantitative reverse transcription pcr,reverse transcription pcr [Yeastract]; PMID 20233714, 27908775, 24170807, 23651256
- ATG1 (serine/threonine protein kinase ATG1): array technology/partial DNA sequence identification by hybridization,reverse transcription pcr [Yeastract]; PMID 20233714, 24170807, 26649943
- PRB1 (proteinase B): array technology/partial DNA sequence identification by hybridization,full identification by RNA sequencing,northern blot [Yeastract]; PMID 9287023, 11137008, 28964698, 24170807, 20233714
- ASP3-1 (asparaginase ASP3-1): array technology/partial DNA sequence identification by hybridization,northern blot [Yeastract]; PMID 12489124, 20817754, 9170245, 24170807, 20233714
- DAL1 (allantoinase): array technology/partial DNA sequence identification by hybridization,chromatin immunoprecipitation array,chromatin immunoprecipitation assay,northern blot,reverse transcription pcr [Yeastract]; PMID 18166280, 15343339, 21184740, 24170807, 20233714, 8416910
- GLN1 (glutamate--ammonia ligase): array technology/partial DNA sequence identification by hybridization,chromatin immunoprecipitation array,electrophoretic mobility shift assay,enzymatic study,full identification by RNA sequencing,tag visualisation by enzyme assay [Yeastract]; PMID 12399584, 15343339, 20385592, 1990286, 7568152, 7608102 and 6 more
- ZRT1 (high-affinity Zn(2+) transporter ZRT1): array technology/partial DNA sequence identification by hybridization,chromatin immunoprecipitation array,northern blot [Yeastract]; PMID 15343339, 10392447, 24170807
- DAL7 (malate synthase DAL7): array technology/partial DNA sequence identification by hybridization,chromatin immunoprecipitation array,northern blot,tag visualisation by enzyme assay [Yeastract]; PMID 2153652, 15343339, 10392447, 24170807, 10488154, 20233714 and 1 more
- SCT1 (bifunctional glycerol-3-phosphate/glycerone-phosphate O-acyltransferase SCT1): array technology/partial DNA sequence identification by hybridization,northern blot [Yeastract]; PMID 20385592, 10392447, 24170807
- ATG7 (Atg7p): reverse transcription pcr [Yeastract]; PMID 24170807, 26649943
- SUC2 (beta-fructofuranosidase SUC2): array technology/partial DNA sequence identification by hybridization,reverse transcription pcr [Yeastract]; PMID 15780659, 20385592, 24170807
- ATG9 (autophagy protein ATG9): reverse transcription pcr [Yeastract]; PMID 24170807, 26649943
- YKU70 (ATP-dependent DNA helicase YKU70): western blot [Yeastract]; PMID 22169538, 24170807
- UGA1 (4-aminobutyrate transaminase): array technology/partial DNA sequence identification by hybridization,chromatin immunoprecipitation assay,tag visualisation by enzyme assay [Yeastract]; PMID 22282516, 11137008, 24170807, 7899074, 20233714
- UGA4 (Uga4p): array technology/partial DNA sequence identification by hybridization,chromatin immunoprecipitation assay,electrophoretic mobility shift assay,northern blot,tag visualisation by enzyme assay [Yeastract]; PMID 29058647, 22282516, 10713424, 11137008, 24170807, 7899074 and 4 more
- YBT1 (bile acid-transporting ATPase YBT1): array technology/partial DNA sequence identification by hybridization,northern blot [Yeastract]; PMID 20233714, 20385592, 24170807, 28912343
- GDH2 (glutamate dehydrogenase (NAD(+))): array technology/partial DNA sequence identification by hybridization,chromatin immunoprecipitation array,chromatin immunoprecipitation assay,electrophoretic mobility shift assay,enzymatic study,full identification by RNA sequencing,northern blot,reverse transcription pcr,tag visualisation by enzyme assay [Yeastract]; PMID 22039046, 15343339, 21184740, 26333687, 7568152, 7608102 and 6 more
- MEP3 (ammonium permease MEP3): array technology/partial DNA sequence identification by hybridization,full identification by RNA sequencing,tag visualisation by enzyme assay [Yeastract]; PMID 20385592, 28964698, 9234685, 24170807
- ATG32 (mitophagy protein ATG32): array technology/partial DNA sequence identification by hybridization,reverse transcription pcr [Yeastract]; PMID 20233714, 24170807, 26649943
- BAT2 (branched-chain-amino-acid transaminase BAT2): array technology/partial DNA sequence identification by hybridization,chromatin immunoprecipitation array,chromatin immunoprecipitation assay,full identification by RNA sequencing,northern blot [Yeastract]; PMID 28912343, 15343339, 20385592, 28964698, 10392447, 24170807 and 1 more
- FLO11 (Flo11p): tag visualisation by fluorescence [Yeastract]; PMID 24170807, 17989363
- CPS1 (Gly-Xaa carboxypeptidase): array technology/partial DNA sequence identification by hybridization,chromatin immunoprecipitation array,northern blot [Yeastract]; PMID 9287023, 15343339, 11137008, 24170807, 20233714
- DAL2 (allantoicase): array technology/partial DNA sequence identification by hybridization,chromatin immunoprecipitation array,northern blot [Yeastract]; PMID 20233714, 15343339, 8416910, 24170807
- DAL4 (allantoin permease): array technology/partial DNA sequence identification by hybridization,chromatin immunoprecipitation array,northern blot [Yeastract]; PMID 20233714, 15343339, 8416910, 24170807
- ASP3-2 (asparaginase ASP3-2): inferred by curator [Yeastract]; PMID 24170807, 9170245
- GLT1 (glutamate synthase (NADH)): array technology/partial DNA sequence identification by hybridization,chromatin immunoprecipitation array,northern blot,tag visualisation by enzyme assay [Yeastract]; PMID 12399584, 16553884, 15343339, 16709784, 24170807, 9657994 and 1 more
- UGA3 (Uga3p): array technology/partial DNA sequence identification by hybridization,chromatin immunoprecipitation array,full identification by RNA sequencing,northern blot,tag visualisation by enzyme assay [Yeastract]; PMID 12399584, 16553884, 15343339, 16709784, 28964698, 24170807 and 1 more
- CIT2 (citrate (Si)-synthase CIT2): array technology/partial DNA sequence identification by hybridization,tag visualisation by enzyme assay [Yeastract]; PMID 20233714, 17254574, 24170807
- CAN1 (arginine permease CAN1): array technology/partial DNA sequence identification by hybridization,northern blot [Yeastract]; PMID 20233714, 8416910, 10392447, 24170807
- ATG8 (ubiquitin-like protein ATG8): reverse transcription pcr [Yeastract]; PMID 24170807, 26649943
- ASP3-4 (asparaginase ASP3-4): inferred by curator [Yeastract]; PMID 24170807, 9170245
- ATG29 (Atg29p): array technology/partial DNA sequence identification by hybridization,reverse transcription pcr [Yeastract]; PMID 20233714, 24170807, 26649943
- ATG14 (Atg14p): northern blot [Yeastract]; PMID 24170807, 11096087
- ARO9 (aromatic-amino-acid:2-oxoglutarate transaminase): array technology/partial DNA sequence identification by hybridization,quantitative reverse transcription pcr,reverse transcription pcr,tag visualisation by enzyme assay [Yeastract]; PMID 27908775, 24170807, 23651256, 10207060, 20233714
- GAT2 (Gat2p): northern blot [Yeastract]; PMID 10392447, 24170807
- AGP1 (amino acid transporter AGP1): array technology/partial DNA sequence identification by hybridization,tag visualisation by enzyme assay [Yeastract]; PMID 20233714, 11137008, 15126393, 24170807
- GAT1 (Gat1p): chromatin immunoprecipitation array,full identification by RNA sequencing,quantitative reverse transcription pcr,reverse transcription pcr,tag visualisation by enzyme assay [Yeastract]; PMID 22039046, 15343339, 26259534, 9171383, 28964698, 24170807 and 1 more
- MEP1 (ammonium permease MEP1): array technology/partial DNA sequence identification by hybridization,tag visualisation by enzyme assay [Yeastract]; PMID 9234685, 20233714, 10392447, 24170807
- GDH1 (glutamate dehydrogenase (NADP(+)) GDH1): array technology/partial DNA sequence identification by hybridization,chromatin immunoprecipitation assay,full identification by RNA sequencing,northern blot,tag visualisation by enzyme assay [Yeastract]; PMID 21184740, 28964698, 24170807, 20233714, 8416910, 12054566
- ENA1 (Na(+)/Li(+)-exporting P-type ATPase ENA1): chromatin immunoprecipitation array,northern blot,tag visualisation by enzyme assay [Yeastract]; PMID 15343339, 21237705, 11457832, 24170807
- DAL5 (allantoate permease): array technology/partial DNA sequence identification by hybridization,chromatin immunoprecipitation array,chromatin immunoprecipitation assay,northern blot,quantitative reverse transcription pcr,reverse transcription pcr [Yeastract]; PMID 19104072, 22039046, 20974806, 2153652, 18166280, 28912343 and 9 more
- YHI9 (Yhi9p): array technology/partial DNA sequence identification by hybridization,chromatin immunoprecipitation array,full identification by RNA sequencing,northern blot [Yeastract]; PMID 15343339, 28964698, 10392447, 24170807, 20233714
- PUT4 (proline permease PUT4): array technology/partial DNA sequence identification by hybridization,northern blot [Yeastract]; PMID 20233714, 8416910, 24170807
- MEP2 (ammonium permease MEP2): array technology/partial DNA sequence identification by hybridization,chromatin immunoprecipitation array,quantitative reverse transcription pcr,reverse transcription pcr,tag visualisation by enzyme assay [Yeastract]; PMID 18166280, 25641578, 15343339, 11137008, 24170807, 20233714 and 2 more
- FLO1 (flocculin FLO1): array technology/partial DNA sequence identification by hybridization,tag visualisation by enzyme assay [Yeastract]; PMID 23065862, 20233714, 24170807
- PEP4 (proteinase A): array technology/partial DNA sequence identification by hybridization,northern blot [Yeastract]; PMID 9287023, 20385592, 24170807
- CAR1 (arginase): array technology/partial DNA sequence identification by hybridization,electrophoretic mobility shift assay,enzymatic study,full identification by RNA sequencing,northern blot [Yeastract]; PMID 2153652, 8816501, 20385592, 11137008, 28964698, 24170807 and 3 more
- PMA1 (H(+)-exporting P2-type ATPase PMA1): chromatin immunoprecipitation array,northern blot [Yeastract]; PMID 15343339, 10392447, 24170807
- GAL1 (galactokinase): quantitative reverse transcription pcr [Yeastract]; PMID 26419331, 24170807
- GPT2 (bifunctional glycerol-3-phosphate/glycerone-phosphate O-acyltransferase GPT2): chromatin immunoprecipitation array,full identification by RNA sequencing,quantitative reverse transcription pcr,reverse transcription pcr,tag visualisation by enzyme assay [Yeastract]; PMID 22039046, 15343339, 26259534, 9171383, 28964698, 24170807 and 1 more
- DAL80 (Dal80p): array technology/partial DNA sequence identification by hybridization,northern blot,reverse transcription pcr,tag visualisation by enzyme assay,tag visualisation by fluorescence [Yeastract]; PMID 22039046, 26967983, 19521502, 9106207, 9171383, 19380492 and 2 more
- GAP1 (amino acid permease GAP1): array technology/partial DNA sequence identification by hybridization,chromatin immunoprecipitation assay,footprinting,full identification by RNA sequencing,northern blot,quantitative reverse transcription pcr,reverse transcription pcr,tag visualisation by enzyme assay [Yeastract]; PMID 19104072, 18166280, 8636059, 27908775, 7568152, 7608102 and 11 more
- ASP3-3 (asparaginase ASP3-3): inferred by curator [Yeastract]; PMID 24170807, 9170245
- ARO80 (Aro80p): quantitative reverse transcription pcr,reverse transcription pcr [Yeastract]; PMID 27908775, 24170807, 23651256
- BAT1 (branched-chain-amino-acid transaminase BAT1): array technology/partial DNA sequence identification by hybridization,northern blot [Yeastract]; PMID 20233714, 20385592, 24170807, 28912343
- DUR12 (bifunctional urea carboxylase/allophanate hydrolase): array technology/partial DNA sequence identification by hybridization,chromatin immunoprecipitation assay,northern blot,quantitative reverse transcription pcr [Yeastract]; PMID 24185848, 30246534, 2153652, 21184740, 11137008, 24170807
- GLN3 (nitrogen-responsive transcriptional regulator GLN3): array technology/partial DNA sequence identification by hybridization,quantitative reverse transcription pcr,reverse transcription pcr [Yeastract]; PMID 20233714, 20385592, 27908775, 24170807
- PUT1 (proline dehydrogenase): array technology/partial DNA sequence identification by hybridization,chromatin immunoprecipitation assay,electrophoretic mobility shift assay,northern blot,reverse transcription pcr,tag visualisation by enzyme assay [Yeastract]; PMID 19574222, 18166280, 12796300, 11137008, 24170807, 20233714 and 3 more
- URA3 (orotidine-5'-phosphate decarboxylase): array technology/partial DNA sequence identification by hybridization,northern blot [Yeastract]; PMID 20233714, 2153652, 24170807
- DAL3 (ureidoglycolate hydrolase): array technology/partial DNA sequence identification by hybridization,chromatin immunoprecipitation array,electrophoretic mobility shift assay,tag visualisation by enzyme assay [Yeastract]; PMID 15343339, 26333687, 9171383, 10392447, 24170807, 20233714 and 1 more
